Organism: Homo sapiens
Source: ChEA3 tissue library, all tissues
Content: genes co-expressed with the factor in samples of this tissue

Co-expressed genes (300):
RP5-928E24.4, AC008686.1, VDAC1P8, LYPD4, NTNG1, NOVA2, MAS1, GCM1, FKBP9P1, RP11-628J14.1, RP11-354K4.1, AC004386.4, MARCKSL1P2, ARK2C, CSF2RA, ARHGEF10, CFAP251, PLAG1, ZNF688, DNAJB5P1, HTATSF1P1, RP11-154D6.2, RP11-358L22.2, ZNF493, NAALADL2,
TTL, GPR35, RPS3AP46, SULT1A1, RP11-24B13.2, COG8, SLC60A2P1, RP11-329N22.2, FLCN, ZNF578, SCRG1, NUBPL, PLD5, TRIM53CP, KLLN, TRIM49D1, RFPL4B, RP11-432M8.8, FRG2C, SLITRK2, SSU72L6, ZNF414, OSBPL6, RP11-366M4.19, TRIM43,
TRIM51BP, H4C15, NABP1, FRG2B, RP11-694O4.1, RP11-432M8.11, TRIM43B, SPG7, SSU72L4, Z97634.3, DPPA4, TRIM49C, HMGN1P14, PCDHA5, TRIM53AP, TRIM49D2, SALL4, C1DP2, DPP6, RAB12, RP11-113I24.1, RP11-341D18.2, RNF215, PRR23D1, FGF8,
CCDC178, SSU72L5, FZD5, CRB1, CNNM2, GFOD1, RHD, FIS1, GPLD1, SIX3, PLEKHA3, PDZD7, RP11-38O23.4, FEM1A, CNR2, FAM107A, SSU72L2, PRR20C, RP11-432M8.17, EMX2, PCDHB1, CEP43, TRIM49B, EXOSC6, RPS6KA6,
C1DP4, MLLT3, RP11-179A10.2, MTHFD2P1, ARIH1, ALG14, RP11-93O17.2, GSTO2, FRG2, TTPAL, RP11-795H16.2, SLC25A48, KDM4E, SHOX, LRRC74B, NOG, BTN3A2, PRR23D2, TRIM49, FAM124A, FOXP1, BPNT1, RBM46, CHST5, RP11-10O17.1,
GTF2IP13, SRGAP1, STPG1, TRIM43CP, RP11-484L7.1, AC091493.1, PIGM, AC006509.7, CCT6P4, CNTLN, NF1P9, ATF6, MEMO1, IBA57, GJD2, KCNJ2, KCNJ3, SPATA17, NEUROD2, ANKS1B, RP11-290O12.1, SPMIP9, PGBD4, MARVELD2, HNRNPA1P54,
NPM2, CICP27, B3GNT7, PDGFA, TRIML2, GBP1P1, PPIL6, CDKL1, MTCO3P22, FANCD2, PTGR3, SLITRK5, LRP12, ARHGEF26, RNF122, ZNF557, RP11-229P13.2, RBMY1A1, BMPR1B, RP11-324H7.1, FIGLA, RP11-321E2.13, LPIN3, GMFB, EEF1A1P31,
SYT12, IL1RAPL1, MOGAT3, ZNF705G, SPATA4, OR7E12P, RHOXF2B, ZNF66, YY1, TTC28, SAG, LIPH, RP11-617J18.1, RP11-507K12.1, SENP5, ATAD3C, DNAL1, RSKR, PPARA, CACNA1A, LRTM1, RP11-503N18.5, TOPAZ1, NEGR1, ZNF26,
RP4-569D19.5, STK31, BTBD7P1, MTND4P35, MIXL1, NEUROD1, RPL32P3, CTD-2521M24.4, MIX23, USP32P1, CTD-2299E8.1, TRIM53BP, GPR85, ME2, RPLP0P2, RP11-43P5.1, MSI1, RPSAP48, SENP2, IFNL3P1, RP11-554D14.4, UBTFL9, HS3ST1, SYCP3, FPGT-TNNI3K,
RGS16, ASPA, SCIN, PCNX2, LRRC37A, YIPF4, FAM90A24, PTGIR, CCNI2, SAMD12, ONECUT3, RIC3, SCAND2P, IRF2BPL, CCBE1, LRRC69, GABBR2, DNMT3A, RAD52, RPGRIP1, SPECC1, SLITRK4, NIFKP4, NEK8, LMOD3,
RP11-346I3.2, TXN2, MAFF, BP-2189O9.2, SEZ6, AFMID, ZNF285, RRN3P3, GDPGP1, ABC7-42418200C9.1, RP13-93L13.2, AC005752.10, SCLY, SLC25A45, CEP41, TNFSF13B, DAW1, WIPF3, RNF152, ARID3A, ZNF705A, PIAS2, ZNG1C, MAPKBP1, ZC3H8,
PHC3, VENTXP3, SUZ12P1, SYT14, MYO15A, EYA1, RAD54L2, ZBTB8A, ARL4D, DCUN1D3, NAA11, APOBEC3D, AVL9, RILPL1, ZNF891, LYRM1, ZC3H18, VRK3, RPL10L, FOXD2, KB-1980E6.2, MATR3, SFI1, NUCLEOLINP1, RP11-350G24.2

Transcription factor: CPEB1 (cytoplasmic polyadenylation element binding protein 1)
